methylmalonic aciduria and homocystinuria type cblG
Homo sapiens, Alliance of Genome Resources disease annotations

A methylmalonic acidemia that is characterized by megaloblastic anemia, lethargy, failure to thrive, developmental delay, intellectual deficit and seizures, has material basis in homozygous or compound heterozygous mutation in the MTR gene on chromosome 1q43 that causes an inborn error of vitamin B12 metabolism.

Identifier: DOID:0050733
Parent terms: is a Methylmalonic Aciduria and Homocystinuria; is a amino acid metabolic disorder
Evidence codes: IAGP association of genotype and phenotype

Associated genes (1):
- MTR (5-methyltetrahydrofolate-homocysteine methyltransferase): implicated, IAGP
